GO term: carbohydrate phosphatase activity
Species: Arabidopsis thaliana
Database: Gene Ontology annotations
Description: Catalysis of the reaction: carbohydrate phosphate + H2O = carbohydrate + phosphate.
Identifier: GO:0019203
Parent terms: is a phosphatase activity
Child terms with annotated genes: sugar-phosphatase activity (25)
Aspect: molecular function
Evidence codes: IBA biological aspect of ancestor; IDA direct assay; IEA electronic annotation; IMP mutant phenotype

Genes annotated directly (3):
- LSF1 (uncharacterized protein): enables, IMP PMID:20018601; IEA
- LSF2 (dual specificity protein phosphatase (DsPTP1) family protein): enables, IMP PMID:22100529; IDA PMID:23832589; IEA; IBA
- SEX4 (dual specificity protein phosphatase (DsPTP1) family protein): enables, IDA PMID:19141707; IDA PMID:24799671; IEA; IBA

Further genes annotated to more specific terms (24):
- ATTPPA (Haloacid dehalogenase-like hydrolase (HAD) superfamily protein)
- AT5G64380 (Inositol monophosphatase family protein)
- GS1 (Haloacid dehalogenase-like hydrolase (HAD) superfamily protein)
- F2KP (fructose-2,6-bisphosphatase)
- TPPC (Haloacid dehalogenase-like hydrolase (HAD) superfamily protein)
- SPP2 (sucrose-6F-phosphate phosphohydrolase 2)
- TPPD (Haloacid dehalogenase-like hydrolase (HAD) superfamily protein)
- AT3G54270 (sucrose-6F-phosphate phosphohydrolase family protein)
- IMPL2 (inositol monophosphatase family protein)
- TPPB (trehalose-6-phosphate phosphatase)
- TPPJ (Haloacid dehalogenase-like hydrolase (HAD) superfamily protein)
- FBP (Inositol monophosphatase family protein)
- TPPE (Haloacid dehalogenase-like hydrolase (HAD) superfamily protein)
- TPPI (Haloacid dehalogenase-like hydrolase (HAD) superfamily protein)
- TPPF (Haloacid dehalogenase-like hydrolase (HAD) superfamily protein)
- SBPASE (sedoheptulose-bisphosphatase)
- ATTPS6 (UDP-Glycosyltransferase / trehalose-phosphatase family protein)
- AT2G38740 (Haloacid dehalogenase-like hydrolase (HAD) superfamily protein)
- HCEF1 (high cyclic electron flow 1)
- TPPH (Haloacid dehalogenase-like hydrolase (HAD) superfamily protein)
- AT2G35840 (Sucrose-6F-phosphate phosphohydrolase family protein)
- VTC4 (Inositol monophosphatase family protein)
- TPPG (Haloacid dehalogenase-like hydrolase (HAD) superfamily protein)
- SPP1
